Set: MP_SINUS_INFLAMMATION
Species: Mus musculus
Database: MSigDB 2026.2.Mm, Mammalian Phenotype Ontology
Description: increase in susceptibility of the hollow cavities in bone (usually but not exclusively those in the skull) to allergens and/or pathogens
Exact source: MP:0001872

Members (12):
- Spef2 (sperm flagellar 2)
- Nme5 (NME/NM23 family member 5)
- Cby1 (chibby family member 1, beta catenin antagonist)
- Ttll1 (tubulin tyrosine ligase-like 1)
- Trp73 (transformation related protein 73)
- Kif27 (kinesin family member 27)
- Ulk4 (unc-51-like kinase 4)
- Rsph9 (radial spoke head 9 homolog (Chlamydomonas))
- Dnaaf5 (dynein, axonemal assembly factor 5)
- Pfdn1 (prefoldin 1)
- Ak7 (adenylate kinase 7)
- Dnah5 (dynein, axonemal, heavy chain 5)
